# polh

Organism: Homo sapiens
Source: Harmonizome dataset GeneRIF Biological Term Annotations
Set type: biological term
Association: gene-biological term associations from literature-supported statements describing functions of genes
Measurement: association by literature curation

polymerase (DNA directed), eta. This gene encodes a member of the Y family of specialized DNA polymerases. It copies undamaged DNA with a lower fidelity than other DNA-directed polymerases. However, it accurately replicates UV-damaged DNA; when thymine dimers are present, this polymerase inserts the complementary nucleotides in the newly synthesized DNA, thereby bypassing the lesion and suppressing the mutagenic effect of UV-induced DNA damage. This polymerase is thought to be involved in hypermutation during immunoglobulin class switch recombination. Mutations in this gene result in XPV, a variant type of xeroderma pigmentosum. Several transcript variants encoding different isoforms have been found for this gene. [provided by RefSeq, May 2014] (NCBI Entrez Gene Database, 5429)

Genes (7):
- RCHY1 (ring finger and CHY zinc finger domain containing 1)
- KAT2A (lysine acetyltransferase 2A)
- TP53 (tumor protein p53)
- POLH (DNA polymerase eta)
- MDM2 (MDM2 proto-oncogene)
- PCNA (proliferating cell nuclear antigen)
- PCBP1 (poly(rC) binding protein 1)
